PD121227
Homo sapiens, Probes & Drugs

Targets (8):
- PIK3CG (phosphatidylinositol-4,5-bisphosphate 3-kinase catalytic subunit gamma): biochemical pActivity 5.28
- PIK3CB (phosphatidylinositol-4,5-bisphosphate 3-kinase catalytic subunit beta): biochemical pActivity 5.28
- PIK3R1 (phosphoinositide-3-kinase regulatory subunit 1): biochemical pActivity 5.28
- PIK3R3 (phosphoinositide-3-kinase regulatory subunit 3): biochemical pActivity 5.28
- PIK3CD (phosphatidylinositol-4,5-bisphosphate 3-kinase catalytic subunit delta): biochemical pActivity 5.28
- PIK3R5 (phosphoinositide-3-kinase regulatory subunit 5): biochemical pActivity 5.28
- PIK3CA (phosphatidylinositol-4,5-bisphosphate 3-kinase catalytic subunit alpha): biochemical pActivity 5.28
- PIK3R2 (phosphoinositide-3-kinase regulatory subunit 2): biochemical pActivity 5.28
